Gene list: Symphalangism with multiple anomalies of hands and feet
Species: Homo sapiens
Database: Enrichr library Rare Diseases AutoRIF ARCHS4 Predictions
Set type: genes associated with a disease
Resource: https://amp.pharm.mssm.edu/geneshot/

Genes (200):
DOCK1, KIF1B, SH3PXD2A, SERPINH1, PTK7, COL4A5, LLGL1, PTPN13, FAM168A, TANC1, ZCCHC24, SELENON, MPDZ, EXOC6B, LAMC1, PERP, ATRN, PIP5K1C, DYNC1LI2, NLGN2, NFIX, PALLD, B4GALT2, LOXL1, KANK2,
SFRP1, TRIO, ZC3H7B, PTPRK, OLFM2, SCARF2, ABL1, PARVA, SDC3, ATP2B4, LAMB1, ZNF704, DAB2IP, COL5A1, SH3BP4, COL16A1, TAGLN, SNX33, APP, P3H3, ADGRB2, DDR2, DST, DSC3, CERS3,
TSPAN9, AMOTL2, NEO1, HDLBP, COL12A1, PDGFRB, GPC1, DKK3, MEGF8, HS6ST1, MXRA7, PTPN14, MARVELD1, SEPTIN10, HEG1, LTBP2, COL6A2, NYNRIN, TMEM184B, COL1A1, SLIT3, ARHGAP35, NCKAP1, GAS1, NAV2,
EFNB2, SMO, RAB11FIP5, TIMP2, ARHGEF17, EXTL3, NDST1, PHLDB1, AGAP1, TEAD1, VANGL2, LAMB2, PTGFRN, FERMT2, PCDHGC3, DBN1, DAG1, MTCL1, FKBP9, KIRREL1, MXRA8, TBC1D16, AFAP1, FN1, EFEMP2,
LRP1, DCHS1, PTPN21, COL5A2, CCDC8, COL1A2, WDFY3, CACHD1, B4GALNT4, CHST3, EHD2, MTSS2, CCN1, MYH10, NECTIN1, ADAMTS2, CALD1, TEAD2, PXDN, FRMD6, AMOTL1, BMPR2, ADAMTS7, CAMSAP2, ADAMTS1,
CCDC80, PRRC2B, ARHGAP21, RBFOX2, PTMS, CLMP, FGD1, FSTL1, JCAD, AFF4, MFGE8, CELSR2, CTIF, NOTCH3, TTYH3, FSCN1, FBXL7, NFE2L1, SEPTIN11, MPRIP, PTPRS, CDC42BPB, PRRX1, CTNND1, SKI,
BCAR1, CDH11, IRS1, PLXNB1, TJP1, SPTAN1, YAP1, CSNK1E, MRC2, CKAP4, DSP, DYNC1H1, MTCL2, SPTBN1, ADGRL2, LPAR1, PLEKHG5, EVC, ZNF532, MYO1B, VASN, HTRA1, GPSM1, COL6A1, SH3PXD2B,
ADGRA2, ANTXR1, NXN, FKBP10, THY1, DENND2B, OBSL1, LRP6, DLG5, SASH1, CNOT12, NFATC4, SLC12A4, EXT1, CLIC4, SPARC, ZFYVE9, PLXNA1, MAP4, TENM3, TNPO2, TLN2, SPOCK1, FGFR1, ATN1
